# Cluster5, NA

Organism: Mus musculus
Source: singleCellBase
Tissue: NA

Markers, PMID 31723262 (1):
Cd24a

Markers, PMID 31723262 (1):
Cd24a

Papers: Activity of caspase-8 determines plasticity between cell death pathways
